Organism: Homo sapiens
Source: Human Phenotype Ontology gene annotations

Genes with this phenotype in their diseases (1):
- NT5E (5'-nucleotidase ecto): hereditary arterial and articular multiple calcification syndrome (OMIM:211800, 5/5)

Phenotype: Femoral arterial calcification
An accumulation of calcium and phosphate in arteries with mineral deposits in the intimal or medial layer of the vessel wall of the femoral artery.
Identifier: HP:0031303
Parent terms: is a Lower extremity peripheral arterial calcification; is a Abnormal femoral artery morphology
